Organism: Rattus norvegicus
Source: Alliance of Genome Resources disease annotations
Evidence codes: IEA electronic annotation

Associated genes (1):
- Rubcn (rubicon autophagy regulator): implicated via orthology, IEA based on RUBCN (Hsa)

Disease: autosomal recessive spinocerebellar ataxia 15
An autosomal recessive cerebellar ataxia that has material basis in homozygous mutation in the RUBCN gene on chromosome 3q29.
Identifier: DOID:0080057
Synonyms: Salih ataxia; SCAR15
Parent terms: is a autosomal recessive cerebellar ataxia
